# nitrate reductase (quinone) activity

Organism: Pseudomonas aeruginosa PAO1
Source: Gene Ontology annotations
Aspect: molecular function
Evidence codes: IEA electronic annotation

Catalysis of the reaction: a quinol + nitrate = a quinone + H2O + nitrite.

Genes annotated directly (3):
- narI (respiratory nitrate reductase subunit gamma): enables, IEA
- narH (respiratory nitrate reductase subunit beta): enables, IEA
- narG (respiratory nitrate reductase subunit alpha): enables, IEA

Identifier: GO:0160182
Parent terms: is a nitrate reductase activity
